Noonan syndrome with multiple lentigines
Homo sapiens, Rat Genome Database disease ontology annotations

A RASopathy that is characterized by autosomal dominant inheritance of brown skin spots called lentigines that are similar to freckles, heart defects, widely spaced eyes a sunken chest or protruding chest and short stature.

Identifier: DOID:14291
Synonyms: Capute-Rimoin-Konigsmark-Esterly-Richardson syndrome; Cardiocutaneous syndrome; cardio cutaneous syndrome; cardio-cutaneous syndromes; Cardiomyopathic Lentiginoses; Cardiomyopathic Lentiginosis
Parent terms: is a autosomal dominant disease; is a RASopathy; is a congenital heart disease; is a syndrome; is a pulmonary valve stenosis; is a Lentigo; is a Multiple Abnormalities; is a Craniofacial Abnormalities
Child terms with annotated genes: Noonan syndrome with multiple lentigines 1 (1); Noonan syndrome with multiple lentigines 2 (1); Noonan syndrome with multiple lentigines 3 (1)
Evidence codes: EXP inferred from experiment; IAGP association of genotype and phenotype; ISO sequence orthology; ISS sequence or structural similarity

Genes annotated directly (6):
- BRAF (B-Raf proto-oncogene, serine/threonine kinase): IAGP from ClinVar PMID:17704260; IAGP from ClinVar PMID:19206169; IAGP from ClinVar PMID:25741868
- EPHA2 (EPH receptor A2): EXP from CTD PMID:22845314
- MAP2K2 (mitogen-activated protein kinase kinase 2): IAGP from ClinVar PMID:17366577; IAGP from ClinVar PMID:25741868
- PTEN (phosphatase and tensin homolog): EXP from CTD PMID:11685670
- PTPN11 (protein tyrosine phosphatase non-receptor type 11): EXP from CTD PMID:17603483; IAGP from ClinVar; IAGP from ClinVar PMID:11704759; 21 more
- RAF1 (Raf-1 proto-oncogene, serine/threonine kinase): EXP from CTD PMID:17603483; IAGP from ClinVar PMID:10064593; IAGP from ClinVar PMID:11447113; 2 more
